Organism: Caenorhabditis elegans
Source: WormEnrichr library Coexpression Predicted GO Molecular Function 2018
Set type: genes predicted for the term from their co-expression with genes already linked to it

Genes (88):
- abi-1 (SH3 domain-containing protein)
- act-2 (Actin-2)
- aptf-3 (Transcription factor AP-2 C-terminal domain-containing protein)
- ari-1.4 (Ariadne domain-containing protein;RBR-type E3 ubiquitin transferase)
- asb-1 (ATP synthase F(0) complex subunit B1, mitochondrial)
- bath-42 (BTB and MATH domain-containing protein 42)
- C27F2.10 (PCI domain-containing protein 2 homolog)
- cas-2 (C-CAP/cofactor C-like domain-containing protein)
- cdc-25.1 (M-phase inducer phosphatase cdc-25.1)
- cdk-1 (Cyclin-dependent kinase 1)
- cep-1 (Transcription factor cep-1)
- cpb-3 (Cytoplasmic polyadenylation element-binding protein 3)
- cyb-2.2 (Cyclin N-terminal domain-containing protein)
- drp-1 (Dynamin-1-like protein drp-1)
- drsh-1 (Ribonuclease 3)
- dscc-1 (Sister chromatid cohesion protein DCC1)
- dut-1 (dUTP diphosphatase)
- edc-3 (DFDF domain-containing protein)
- eri-1 (3'-5' exonuclease eri-1)
- erl-1 (Erlin)
- exo-3 (DNA-(apurinic or apyrimidinic site) endonuclease;exodeoxyribonuclease III)
- F40F8.11 (NADAR domain-containing protein)
- F56D2.2 (RBR-type E3 ubiquitin transferase)
- F56F11.4 (AAA+ ATPase domain-containing protein)
- fsn-1 (F-box/SPRY domain-containing protein 1)
- gld-3 (Defective in germ line development protein 3)
- glh-3 (ATP-dependent RNA helicase glh-3)
- glp-1 (glp-1/Notch intracellular domain)
- gphr-1 (Golgi pH regulator)
- gtf-2E1 (HTH TFE/IIEalpha-type domain-containing protein)
- gtf-2H3 (General transcription factor IIH subunit 3)
- him-18 (SAP domain-containing protein)
- hira-1 (Protein HIRA;Protein HIRA-like C-terminal domain-containing protein)
- hop-1 (Presenilin hop-1)
- hpr-17 (uncharacterized protein)
- ify-1 (Securin-like protein)
- ima-1 (Importin subunit alpha-1)
- ima-2 (Importin subunit alpha-2)
- inx-14 (Innexin-14)
- inx-22 (Innexin)
- K12D12.5 (RNase H domain-containing protein)
- lex-1 (Tat-binding homolog 7)
- lid-1 (AB hydrolase-1 domain-containing protein;Abhydrolase domain-containing protein lid-1)
- lin-54 (CRC domain-containing protein;Protein lin-54)
- mcm-10 (Protein MCM10 homolog)
- mei-1 (Meiotic spindle formation protein mei-1)
- mex-5 (Zinc finger protein mex-5)
- mex-6 (Zinc finger protein mex-6)
- mop-25.3 (MO25-like protein 3)
- mre-11 (Double-strand break repair protein mre-11)
- msh-2 (DNA mismatch repair proteins mutS family domain-containing protein)
- mus-81 (Crossover junction endonuclease MUS81)
- npp-10 (Nuclear pore complex protein Nup98)
- npp-19 (Nucleoporin NUP35)
- orc-1 (Origin recognition complex subunit 1)
- orc-5 (Origin recognition complex subunit 5 C-terminal domain-containing protein)
- pash-1 (DRBM domain-containing protein)
- pcn-1 (Proliferating cell nuclear antigen)
- pgap-1 (GPI inositol-deacylase)
- plk-1 (Serine/threonine-protein kinase plk-1)
- puf-6 (Pumilio domain-containing protein 6)
- puf-7 (Pumilio domain-containing protein 7)
- rad-51 (DNA repair protein RAD51 homolog)
- rars-2 (putative arginine--tRNA ligase, mitochondrial)
- rcor-1 (REST corepressor rcor-1)
- rnh-2 (Ribonuclease H2 subunit A)
- rpa-1 (putative replication factor A 73 kDa subunit)
- rpb-3 (DNA-directed RNA polymerase RpoA/D/Rpb3-type domain-containing protein)
- samp-1 (Transmembrane protein 201 homolog)
- sir-2.4 (NAD-dependent protein deacetylase sir-2.4)
- slx-1 (Structure-specific endonuclease subunit SLX1 homolog)
- snpc-1.2 (SNAPc (Small Nuclear RNA Activating Complex) homolog)
- spd-2 (Spindle-defective protein 2)
- spn-4 (RRM domain-containing protein)
- sut-6 (FHA domain-containing protein)
- tbc-2 (PH domain-containing protein)
- tbp-1 (TATA-box-binding protein)
- tim-1 (Protein timeless homolog)
- tsp-12 (Tetraspanin-12)
- ubq-1 (Ubiquitin-related)
- uri-1 (Unconventional prefoldin RPB5 interactor)
- usp-46 (Ubiquitin carboxyl-terminal hydrolase 46)
- vrk-1 (Serine/threonine-protein kinase VRK1)
- wago-1 (Argonaute protein wago-1)
- wee-1.3 (Membrane-associated tyrosine- and threonine-specific cdc2-inhibitory kinase wee-1.3)
- zipt-2.4 (Zinc transporter ZIP3)
- zipt-7.1 (Zinc transporter zipt-7.1)
- ZK973.1 (S1 motif domain-containing protein)

Gene list: exodeoxyribonuclease activity, producing 5'-phosphomonoesters (GO:0016895)
